Organism: Homo sapiens
Source: Enrichr library GWAS Catalog 2025
Set type: genes mapped to variants associated with a trait
Resource: https://www.ebi.ac.uk/gwas

Genes (12):
SORD, CADM2, CR1, PICALM, IMMP2L, PDE1A, BIN1, FBXO40, PEX6, CPS1, DAPL1, CLU

Gene set: ALZHEIMERS DISEASE IN APOE E4+ CARRIERS
